# chr17 64780759 64822102

Organism: Homo sapiens
Source: miEAA, miRBase Cluster precursor

microRNAs (2):
- hsa-mir-4315-2
- hsa-mir-6080
